Organism: Rattus norvegicus
Source: miEAA, miRWalk GO mature

microRNAs (2):
rno-miR-138-5p, rno-let-7d-5p

microRNA set: GO0006631 fatty acid metabolic process
